# Meier-Gorlin syndrome 10

Organism: Xenopus laevis
Source: Alliance of Genome Resources disease annotations
Evidence codes: IEA electronic annotation

A Meier-Gorlin syndrome that is characterized by intrauterine growth retardation, short stature with proportionate microcephaly, microtia, and absent or hypoplastic patellae and that has material basis in homozygous mutation in the DONSON gene on chromosome 21q22.

Associated genes (1):
- donson.L (downstream neighbor of SON L homeolog): implicated via orthology, IEA based on DONSON (Hsa)

Identifier: DOID:0051070
Parent terms: is a autosomal recessive disease; is a Meier-Gorlin syndrome
